Factor: ZNF658 (zinc finger protein 658)
Species: Homo sapiens
Database: ChIP-Atlas target genes
Method: ChIP-seq peaks within 1 kb of the transcription start site, averaged over public experiments; at most 1,000 genes are listed

Genes ranked by mean peak score (83):
- CASC3 (CASC3 exon junction complex subunit)
- STAT6 (signal transducer and activator of transcription 6)
- CYP4F11 (cytochrome P450 family 4 subfamily F member 11)
- RASD2 (RASD family member 2)
- GPR137 (G protein-coupled receptor 137)
- WASF2 (WASP family member 2)
- ZNF790 (zinc finger protein 790)
- ZNF233 (zinc finger protein 233)
- POLR2J3 (RNA polymerase II subunit J3)
- ZNF829 (zinc finger protein 829)
- ZNF568 (zinc finger protein 568)
- CABIN1 (calcineurin binding protein 1)
- TEX19 (testis expressed 19)
- ZNF527 (zinc finger protein 527)
- ARHGAP28 (Rho GTPase activating protein 28)
- SPRING1 (SREBF pathway regulator in golgi 1)
- RNFT2 (ring finger protein, transmembrane 2)
- TRMO (tRNA methyltransferase O)
- ZNF566 (zinc finger protein 566)
- CHRNA7 (cholinergic receptor nicotinic alpha 7 subunit)
- PLK5 (polo like kinase 5 (inactive))
- PRKAR1A (protein kinase cAMP-dependent type I regulatory subunit alpha)
- CASP7 (caspase 7)
- SMAP2 (small ArfGAP2)
- TMEM98 (transmembrane protein 98)
- CCDC59 (coiled-coil domain containing 59)
- PAXBP1 (PAX3 and PAX7 binding protein 1)
- RAB7B (RAB7B, member RAS oncogene family)
- ZNF773 (zinc finger protein 773)
- ZNF565 (zinc finger protein 565)
- ZNF146 (zinc finger protein 146)
- DVL2 (dishevelled segment polarity protein 2)
- SYNCRIP (synaptotagmin binding cytoplasmic RNA interacting protein)
- ZNF571 (zinc finger protein 571)
- ZNF540 (zinc finger protein 540)
- ARFGEF2 (ARF guanine nucleotide exchange factor 2)
- OBSL1 (obscurin like cytoskeletal adaptor 1)
- INHA (inhibin subunit alpha)
- FBXW4 (F-box and WD repeat domain containing 4)
- ZNF583 (zinc finger protein 583)
- ZNF420 (zinc finger protein 420)
- ZNF383 (zinc finger protein 383)
- ODAD2 (outer dynein arm docking complex subunit 2)
- ZNF850 (zinc finger protein 850)
- LYPD5 (LY6/PLAUR domain containing 5)
- ECE1 (endothelin converting enzyme 1)
- ZNF529 (zinc finger protein 529)
- HPS5 (HPS5 biogenesis of lysosomal organelles complex 2 subunit 2)
- GTF2H1 (general transcription factor IIH subunit 1)
- ZFP30 (ZFP30 zinc finger protein)
- WSCD1 (WSC domain sialate O sulfotransferase 1)
- DLGAP3 (DLG associated protein 3)
- RSPH4A (radial spoke head component 4A)
- C2CD2 (C2 calcium dependent domain containing 2)
- CIC (capicua transcriptional repressor)
- WASHC2A (WASH complex subunit 2A)
- USP49 (ubiquitin specific peptidase 49)
- ATXN7L2 (ataxin 7 like 2)
- PRLH (prolactin releasing hormone)
- TMEM114 (transmembrane protein 114)
- GAGE2C (G antigen 2C)
- GAGE2B (G antigen 2B)
- GAGE2A (G antigen 2A)
- DCP1B (decapping mRNA 1B)
- ASGR2 (asialoglycoprotein receptor 2)
- ADAMTS10 (ADAM metallopeptidase with thrombospondin type 1 motif 10)
- WDR36 (WD repeat domain 36)
- COQ8B (coenzyme Q8B)
- TTC1 (tetratricopeptide repeat domain 1)
- ZNF260 (zinc finger protein 260)
- ZNF300 (zinc finger protein 300)
- COL6A1 (collagen type VI alpha 1 chain)
- ARSA (arylsulfatase A)
- UBE2QL1 (ubiquitin conjugating enzyme E2 QL1)
- SLC6A6 (solute carrier family 6 member 6)
- OCA2 (OCA2 melanosomal transmembrane protein)
- IDS (iduronate 2-sulfatase)
- NOD2 (nucleotide binding oligomerization domain containing 2)
- KISS1 (KiSS-1 metastasis suppressor)
- SCNN1G (sodium channel epithelial 1 subunit gamma)
- CLTC (clathrin heavy chain)
- CHUK (component of inhibitor of nuclear factor kappa B kinase complex)
- ESPNL (espin like)
